phosphatidylinositol 3-kinase inhibitor activity
Xenopus tropicalis, Gene Ontology annotations

Binds to and decreases the activity of a phosphatidylinositol 3-kinase (PI3K).

Identifier: GO:0141039
Parent terms: is a phosphatidylinositol 3-kinase regulator activity
Aspect: molecular function
Evidence codes: IEA electronic annotation; ISS sequence or structural similarity

Genes annotated directly (1):
- wdr91 (WD repeat domain 91): enables, IEA; ISS
